Organism: Escherichia coli K-12
Source: Gene Ontology annotations
Aspect: molecular function
Evidence codes: IDA direct assay; IMP mutant phenotype

Genes annotated directly (1):
- ftsK (cell division DNA translocase FtsK): enables, IMP PMID:16916635

Complexes and other annotated entities (1):
- Exodeoxyribonuclease V complex: enables, IDA PMID:9167969

GO term: double-stranded DNA helicase activity
Catalysis of the reaction: ATP + H2O = ADP + phosphate, in the presence of double-stranded DNA; drives the unwinding of a DNA helix.
Identifier: GO:0036121
Synonyms: double-stranded DNA-dependent ATP-dependent DNA helicase activity; double-stranded DNA-dependent ATPase activity; dsDNA-dependent ATP-dependent DNA helicase activity; dsDNA-dependent ATPase activity
Parent terms: is a DNA helicase activity
